Organism: Xenopus tropicalis
Source: Gene Ontology annotations
Aspect: cellular component
Evidence codes: IBA biological aspect of ancestor; IEA electronic annotation

Genes annotated directly (2):
- gtf2f1: part of, IBA
- gtf2f2: part of, IEA; IBA

GO term: transcription factor TFIIF complex
A general transcription initiation factor which in humans consists of a heterodimer of an alpha and a beta subunit. Helps recruit RNA polymerase II to the initiation complex and promotes translation elongation.
Identifier: GO:0005674
Parent terms: is a RNA polymerase II transcription regulator complex; part of RNA polymerase II, holoenzyme
